sodium ion transmembrane transporter activity
Caenorhabditis elegans, Gene Ontology annotations

Enables the transfer of sodium ions (Na+) from one side of a membrane to the other.

Identifier: GO:0015081
Synonyms: sodium transporter activity
Parent terms: is a metal ion transmembrane transporter activity
Child terms with annotated genes: sodium channel activity (32); calcium:sodium antiporter activity (9); P-type sodium transporter activity (1); solute:sodium symporter activity (37); sodium:proton antiporter activity (8)
Aspect: molecular function
Evidence codes: IEA electronic annotation

Genes annotated directly (1):
- catp-4 (Sodium/potassium-transporting ATPase subunit alpha): enables, IEA

Further genes annotated to more specific terms (87):
- abts-1 (Anion exchange protein)
- acd-1 (DEgenerin Like)
- acd-2 (DEgenerin Like)
- acd-3 (DEgenerin Like)
- acd-4 (DEgenerin Like)
- acd-5 (DEgenerin Like)
- asic-1 (Degenerin-like protein asic-1)
- asic-2 (Degenerin-like protein asic-2)
- B0303.11 (Solute carrier family 12 protein B0303.11)
- C09E8.1 (Sodium-and chloride-dependent glycine transporter 2)
- cat-1 (Major facilitator superfamily (MFS) profile domain-containing protein)
- cho-1 (High-affinity choline transporter 1)
- dat-1 (Sodium-dependent dopamine transporter)
- deg-1 (Degenerin deg-1)
- degl-1 (DEgenerin Like)
- degl-2 (DEGenerin channel-Like)
- degt-1 (Acid-sensing ion channel 1)
- del-1 (Amiloride-sensitive sodium channel subunit alpha;Degenerin del-1)
- del-10 (Degenerin-like protein del-10)
- del-3 (DEgenerin Like)
- del-4 (Amiloride-sensitive sodium channel)
- del-5 (DEgenerin Like)
- del-6 (Amiloride-sensitive sodium channel)
- del-7 (Acid-sensing ion channel 1-like)
- del-8 (DEgenerin Like)
- del-9 (DEgenerin Like)
- delm-1 (DEgenerin Linked to Mechanosensation)
- delm-2 (DEgenerin Linked to Mechanosensation)
- eat-4 (Major facilitator superfamily (MFS) profile domain-containing protein;putative vesicular glutamate transporter eat-4)
- eat-6 (Sodium/potassium-transporting ATPase subunit alpha)
- egas-1 (EGF-like domain-containing protein)
- egas-2 (EGF-like domain-containing protein)
- egas-3 (EGF-like domain-containing protein)
- egas-4 (EGF-like domain-containing protein)
- F56F4.3 (Sodium-dependent dopamine transporter)
- flr-1 (amiloride-sensitive sodium channel family protein)
- glt-1 (Excitatory amino acid transporter)
- glt-3 (Putative sodium-dependent excitatory amino acid transporter glt-3)
- glt-4 (Amino acid transporter;Putative sodium-dependent excitatory amino acid transporter glt-4)
- glt-5 (Amino acid transporter)
- glt-6 (Putative sodium-dependent excitatory amino acid transporter glt-6)
- glt-7 (Amino acid transporter)
- M02D8.3 (uncharacterized protein)
- mec-10 (Degenerin mec-10)
- mec-4 (Degenerin mec-4)
- mod-5 (Transporter)
- nac-1 (Sodium-dependent low-affinity dicarboxylate transporter 1)
- nac-3 (Sodium-dependent high-affinity dicarboxylate transporter 3)
- ncx-10 (Sodium/calcium exchanger membrane region domain-containing protein)
- ncx-2 (Calx-beta domain-containing protein;Sodium/calcium exchanger membrane region domain-containing protein)
- ncx-3 (Calx-beta domain-containing protein)
- ncx-4 (Sodium/calcium exchanger membrane region domain-containing protein)
- ncx-5 (Sodium/calcium exchanger membrane region domain-containing protein)
- ncx-6 (Putative sodium/calcium exchanger 6)
- ncx-7 (Putative sodium/calcium exchanger 7)
- ncx-8 (Sodium/calcium exchanger membrane region domain-containing protein)
- ncx-9 (Mitochondrial sodium/calcium exchanger protein)
- nhx-1 (Sodium/hydrogen exchanger)
- nhx-2 (Na(+)/H(+) exchanger protein 2)
- nhx-3 (putative Na(+)/H(+) antiporter nhx-3)
- nhx-5 (Sodium/hydrogen exchanger)
- nhx-6 (Sodium/hydrogen exchanger)
- nhx-9 (putative Na(+)/H(+) antiporter nhx-9)
- nkcc-1 (Solute carrier family 12 member 1;Solute carrier family 12 member 9)
- pbo-4 (Na(+)/H(+) exchanger protein 7)
- pitr-1 (Phosphate transporter)
- pitr-2 (Phosphate transporter)
- pitr-3 (Phosphate transporter)
- pitr-4 (Phosphate transporter)
- pitr-5 (Phosphate transporter)
- pitr-6 (Phosphate transporter)
- slc-28.1 (Concentrative nucleoside transporter C-terminal domain-containing protein;Sodium/nucleoside cotransporter)
- slc-28.2 (Sodium/nucleoside cotransporter)
- snf-1 (Sodium: Neurotransmitter symporter Family)
- snf-10 (Transporter)
- snf-11 (Transporter)
- snf-12 (Sodium-dependent transporter snf-12)
- snf-2 (Transporter)
- snf-3 (Sodium- and chloride-dependent betaine transporter)
- snf-5 (Sodium-dependent transporter snf-5)
- snf-6 (Sodium-dependent acetylcholine transporter)
- snf-7 (Transporter)
- snf-9 (Sodium-dependent nutrient amino acid transporter 1)
- tmc-1 (Transmembrane channel-like protein 1)
- unc-105 (Degenerin-like protein unc-105)
- unc-8 (Degenerin unc-8)
- ZK563.2 (Sodium-dependent phosphate transport protein 2B)
